# ESR1 (estrogen receptor 1) (part 8 of 12)

Organism: Homo sapiens
Source: UniBind robust binding sites
Method: ChIP-seq peaks with a well-placed motif match, within 1000 bases of a transcription start site; from most of the collection's experiments

Genes with a site, most supported first, continued:
ERBIN, LOC105379003, AC024581.1, F2R, ENSG00000225407, ZCCHC9, CKMT2-AS1, ENSG00000289462, MEF2C-AS1, AC026780.1, GGCTP1, AC104123.1, FAM174A, FAM174A-DT, LINC00492, FER, AC114311.1, ENSG00000289458, ZNF608, ADAMTS19, SEPTIN8, WSPAR, C5orf15, TCF7, SLC25A48,
NME5, SNORD63, ENSG00000254363, PCDHB1-AS1, ENSG00000272154, PCDHGC3, RELL2, FGF1, PRELID2, SPINK13, SPINK9, SH3TC2-DT, AC011337.1, ADAM19, C5orf52, LINC01847, ENSG00000253978, DOCK2, GABRP, SNORA70J, RPL10P8, RPSAP71, AC011410.1, LOC105377727, ERGIC1,
NSG2, DRD1, ENSG00000270839, EIF4E1B, PHYKPL, ENSG00000285978, TBC1D9B, CNOT6, HUS1B, ENSG00000288840, ENSG00000270504, FARS2-AS1, EEF1E1, ENSG00000265818, DCDC2, ARMH2, RIPOR2, H2AC4, AL021918.3, H2BC13, H2AC13, ENSG00000217862, H3C11, AL358933.1, ZSCAN16-AS1,
ENSG00000176933, HLA-F-AS1, ENSG00000227758, ENSG00000273340, ENSG00000176998, HLA-V, HLA-J, ENSG00000237669, PPP1R18, GTF2H4, ENSG00000288473, CDSN, ZDHHC20P2, ATP6V1G2, ATP6V1G2-DDX39B, MSH5, MSH5-SAPCD1, ENSG00000289637, CFB, ZBTB22, MIR7159, KRT18P9, RPS10, RPS10-NUDT3, CPNE5,
PPIL1, DAAM2, LRFN2, NCR2, TOMM6, PRPH2, ENSG00000231113, PTK7, CDC5L, MIR4642, ENSG00000216775, GSTA5, FBXO9, LOC128031835, GCM1, LINC01564, AL033384.2, RAB23, PRIM2, COX7A2, PRSS35, LYRM2, ENSG00000220370, MMS22L, MIR2113HG,
ENSG00000218173, SOBP, SCML4, RPL23AP50, ENSG00000286691, METTL24, RPF2, FRK, AL050331.2, RSPH4A, SERINC1, ENSG00000279114, RNF217-AS1, ECHDC1, SMLR1, ENSG00000223586, LINC02941, AL138916.1, ENSG00000289851, AKAP12, LPAL2, MAP3K4, MAP3K4-AS1, PACRG, PRKN,
Z97205.1, RAMACL, LINC02538, LINC01558, INTS1, ENSG00000290673, FAM220A, SMIM10L3, HYCC1, HOXA10-AS, MIR196B, TAX1BP1, TAX1BP1-AS1, AC004549.1, ENSG00000237065, ENSG00000225264, DPY19L2P3, BMPER, LINC03013, TRGV1, AC005537.1, PKD1L1, AC099681.2, LOC101928401, ZNF680,
ZNF92, ASL, AUTS2, SBDSP1, DTX2P1-UPK3BP1-PMS2P11, MAGI2, FZD1, SGCE, PEG10, MIR591, SDHAF3, ARPC1A, ENSG00000284292, LOC105375421, ZNF655, ENSG00000272647, AC073842.1, SLC26A5, RELN, KMT2E, RPL13AP16, PRKAR2B, ZNF277, SAMTOR, PTPRZ1,
AASS, ENSG00000234418, CCDC136, EXOC4, BPGM, ENSG00000231931, IFT56, AGK, AGK-DT, TRBV7-9, TRBV11-3, TMEM139, CNTNAP2, RNY3, ENSG00000218672, AC004975.2, MCPH1, DEFB1, XKR6, ENSG00000269954, FAM86B2, AC027117.1, PSD3, XPO7, FHIP2B,
CCAR2, RHOBTB2-AS1, RNA5SP258, ENSG00000285601, LOC101929470, RBPMS, RBPMS-AS1, GTF2E2, MAK16, ENSG00000219491, LINC01605, ENSG00000253233, ENSG00000254131, RNF170, HOOK3, POMK, ENSG00000254348, ENSG00000233858, LOC105375840, FAM110B, ARFGEF1, ARFGEF1-DT, NCOA2, RDH10-AS1, MIR2052HG,
ZNF704, CA3, PIP4P2, SLC26A7, MIR378D2, ENSG00000275386, ENSG00000270861, FBXO43, ENSG00000236939, DCSTAMP, ENSG00000251003, ANGPT1, TMEM74, AC055788.1, HAS2, LINC02964, LOC105375750, CCAT2, ENSG00000278324, LINC02912, LINC02055, RNU6-144P, PEG13, LOC101928087, ENSG00000253421,
ZFP41, ENSG00000264668, NRBP2, EPPK1, RECQL4, LRRC14, ENSG00000290885, DOCK8-AS1, PUM3, ENSG00000289552, PLPP6, CDC37L1, CDC37L1-DT, ENSG00000214190, AL136980.1, AL354707.1, AL162386.2, NFIB-AS1, DENND4C, MIR4473, AL356133.2, RNA5SP280, SMU1, AL356489.2, KIF24,
DCTN3, ARID3C, SPATA31G1, FRMPD1, ENSG00000291061, AL591543.1, ENSG00000229273, GLIDR, ZNF658, APBA1, ANXA1, TRPM6, PSAT1, RPS20P25, CTSL3P, MIR3153, ANKRD19P, LOC101929748, ENSG00000288271, CARD19, PHF2, PCAT7, AL161729.2, TDRD7, AL512590.3,
TBC1D2, FKTN-AS1, ZNF483, RNU6-855P, BSPRY, ZNF618, TEX48, GGTA1, WDR38, ST6GALNAC6, IER5L, NCS1, BARHL1, NACC2, QSOX2, LCNL1, AL807752.3, CYSRT1, MT-ND2, MT-TI, MT-TQ, MT-TM, MT-ND4, MT-TR, MT-ND4L,
ENSG00000228572, ENSG00000169084, ZBED1, GYG2, PUDP, MIR4767, PNPLA4, PRPS2, TCEANC, RAB9A, ASB9, INE2, ENSG00000227873, CDKL5, PHKA2, ENSG00000286724, MBTPS2, ENSG00000289084, KLHL15, TAB3, ENSG00000233928, AL591378.1, SRPX, RPGR, ENSG00000289122,
ENSG00000288856, RP2, ELK1, ZNF182, SPACA5, ENSG00000279422, PPP1R3F, RRAGB, SPIN3, SPIN2B, AL022157.1, ZXDA, EDA, P2RY4, FOXO4, RPS4X, ENSG00000278039, ATP7A, ENSG00000248503, APOOL, TIMM8A, AL035427.1, AL035427.2, BEX3, Z69733.1,
TCEAL4, TCEAL3, CNEP1R1P1, ZCCHC18, CLDN2, KRT18P49, RTL9, ENSG00000270413, DOCK11, NKAP, ZBTB33, MCTS1, TENM1, ENSG00000232599, UTP14A, RBMX2, GPC4, ENSG00000225400, AL683813.1, FGF13, MAMLD1, HMGB3, TMEM187, SNORA70, UBL4A,
DUX4L19, AL139287.1, ATAD3B, AL139246.5, ENSG00000289610, TTC34, PRDM16-DT, TPRG1L, AL513320.1, ENSG00000232912, FBXO2, FBXO44, AGTRAP, LINC02766, RNU6ATAC18P, FHAD1, EFHD2, PLEKHM2, AL451042.1, ENSG00000240490, RNF186, RNF186-AS1, NBPF3, LINC00339, LINC01635,
ENSG00000289694, ENSG00000285794, WNT4, ENSG00000234397, ENSG00000229010, HTR1D, ENSG00000288982, ENSG00000259984, LDLRAP1, ENSG00000289554, SYTL1, PPP1R8, ENSG00000286433, SNORA44, RAB42, AL009181.1, ENSG00000284543, TMEM39B, AL445248.1, TXLNA, SYNC, AZIN2, DLGAP3, ZMYM4, SNIP1,
RSPO1, MYCBP, ENSG00000235549, PPIE, ZNF684, HIVEP3, CYP4B1, SPATA6, BEND5, AGBL4, GPX7, ECHDC2, CPT2, YIPF1, ENSG00000231095, PLPP3, ENSG00000283445, NFIA-AS1, L1TD1, ENSG00000231622, DNAJC6, ENSG00000290094, LEPR, LEPROT, SNORD45C,
TTLL7, RPF1, ENSG00000289881, MCOLN3, CCN1, ODF2L, LRRC8D, ENSG00000272931, HFM1, RPL5, LOC100421273, ENSG00000289192, RNPC3, RNPC3-DT, ENSG00000237460, ENSG00000280186, SYPL2, GNAI3, ENSG00000290117, KCNA10, DDX20, RNU7-70P, LINC01356, AL390242.1, ENSG00000270780,
SYCP1, LOC112268234, ENSG00000274468, NEFHP1, TBX15, RNVU1-26, ANKRD35, NOTCH2NLA, LOC124904634, LINC02804, LOC124904403, ENSG00000235988, ENSG00000274020, ENSG00000280649, ENSG00000285062, AC239802.1, H2BC19P, ENSG00000290791, ENSG00000285554, CA14, HORMAD1, BNIPL, MLLT11, RIIAD1, ENSG00000183586,
ENSG00000237008, S100A15A, RN7SL44P, NPR1, MIR6737, TDRD10, SHE, ZBTB7B, ENSG00000273088, ASH1L-AS1, ENSG00000203761, LOC124904686, NTRK1, KIRREL1, ENSG00000233473, KCNJ10, ATP1A4, KLHDC9, NR1I3, PCP4L1, SPATA46, LOC124904671, RXRG, LINC00626, LINC00970,
PRRX1, ENSG00000231424, FASLG, ENSG00000237317, BRINP2, ENSG00000224620, ENSG00000227141, LINC01732, NMNAT2, PLA2G4A, BRINP3, LHX9, GPR25, ASCL5, RNU6-501P, LOC100420423, ENSG00000231547, PRELP, MDM4, NUAK2, ENSG00000237074, CDCA4P3, ENSG00000234219, AL356275.1, PLXNA2,
ENSG00000225712, AL023754.2, IRF6, ENSG00000289700, TRAF5, ENSG00000237980, AL450990.1, USH2A, LINC00210, SLC30A10, C1orf115, ENSG00000221571, LOC124900455, HLX-AS1, LINC02257, HHIPL2, ENSG00000229399, CNIH3, CNIH3-AS2, ENSG00000234476, AC092811.1, MIR6741, ENSG00000275406, LOC124904530, ENSG00000237193,
ENSG00000224407, ENSG00000287450, LOC105373170, MAP10, AL713868.1, AL122008.1, RN7SL668P, AL732292.2, AL139161.1, ENSG00000229291, GPR137B, RYR2, LINC01139, AL359551.1, PLD5, SDCCAG8, AL590483.1, ENSG00000225401, ENSG00000230813, AL591848.3, ENSG00000235021, ENSG00000290683, OR13G1, TRIM58, ADARB2,
AKR1C3, PRKCQ, PRKCQ-AS1, ENSG00000278982, ENSG00000289239, AL390835.1, SLC39A12-AS1, ENSG00000286924, PRTFDC1, AL512598.1, ENSG00000285859, ODAD2, ENSG00000213724, LOC441666, CSGALNACT2, CSGALNACT2-DT, AL358394.1, ENSG00000278531, LINC00842, LOC105378289, WDFY4, HMGB1P50, OGDHL, ASAH2, AC022537.1,
ENSG00000236993, AC026391.1, ENSG00000122872, ENSG00000289834, ACTBP14, PALD1, PCBD1, ASCC1, ANAPC16, MIR4676, ECD, FAM149B1, CAMK2G, SAMD8, ENSG00000227271, AL731575.1, RPS24, ZMIZ1-AS1, SFTPA1, AL512662.2, SFTPD, CERNA2, ENSG00000280134, RPL7AP8, ENSG00000271880,
AL136982.7, AGAP11, BMS1P3, ENSG00000272508, LIPM, ENSG00000280560, HELLS, C10orf62, NKX2-3, CWF19L1, BLOC1S2, HIF1AN, ENSG00000288844, FBXL15, PCGF6, COL17A1, SFR1, PTGES3P5, ADD3, ADD3-AS1, ENSG00000289954, MIR3663HG, EMX2, PLPP4, LINC01153,
ENSG00000273767, CPXM2, NKX1-2, ENSG00000287326, C10orf90, MKI67, ENSG00000235010, ENSG00000232903, LINC01168, RPL5P28, OR7M1P, AC136475.3, IFITM1, IFITM3, IRF7, TMEM80, AC091196.1, TH, MIR4686, LOC105376520, TRPM5, TUB, STK33, GALNT18-AS1, LINC02545,
COPB1, ENSG00000256206, ABCC8, ENSG00000287898, TPH1, SAA1, RNA5SP334, ENSG00000256282, ENSG00000255193, AC100768.1, LINC02742, KCNA4, ELP4, IMMP1L, C11orf91, SLC1A2-AS1, SLC1A2-AS2, PAMR1, MIR3973, LRRC4C, ALKBH3, C11orf96, RPL34P22, PHF21A, SNORD67,
LRP4, RAPSN, ENSG00000288177, SLC43A1, AP001652.1, ENSG00000289635, DTX4, CD5, RPLP0P2, TTC9C, POLR2G, TEX54, PLAAT4, FLRT1, VEGFB, AP001453.1, MIR7155, AP003774.1, AP005273.2, BATF2, SPDYC, ENSG00000275948, FAUP4, ENSG00000290061, MIR6860,
TBC1D10C, ENSG00000255949, AP003385.3, TESMIN, TPCN2, ENSG00000255606, AP003783.1, ENSG00000256007, ENSG00000255786, COA4, NEU3, SLCO2B1, MAP6, LINC02757, GDPD4, LOC124902723, FAM181B, LOC124902727, ENSG00000254479, EED, ENSG00000288809, ENSG00000279056, CHORDC1, ENSG00000280367, ENSG00000280167,
RPS6P17, DDI1, CARD18, GRIA4, ENSG00000288097, BTG4, CRYAB, HSPB2, HSPB2-C11orf52, TEX12, ENSG00000256972, AP000465.1, CADM1, ZPR1, FXYD2, MPZL2, ENSG00000280032, ABCG4, DRC12, C1QTNF5, LOC107984399, TLCD5, AP001804.1, SPA17, SIAE,
ENSG00000255045, LOC403312, PUS3, ENSG00000254607, KIRREL3-AS3, KCNJ5-AS1, TMEM45B, RN7SL778P, IGSF9B, AP000911.1, MIR3649, ENSG00000151067, ENSG00000256902, CCND2, ENSG00000285901, ENSG00000269968, ENO2, A2M, YBX3, BCL2L14, MIR614, GPRC5D-AS1, RN7SKP134, ABCC9, AC053513.2,
BHLHE41, BMAL2, ENSG00000242314, ENSG00000256987, SYT10, TUBB8P5, PDZRN4, ARID2, AC025031.4, ENDOU, AC004801.3, DDN, PRKAG1, FMNL3, ENSG00000257246, NR4A1AS, KRT1, ENSG00000257402, PRR13, ENSG00000257379, ENSG00000273049, SMUG1, NFE2, ITGA5, PPP1R1A,
OR10AE3P, GDF11, AC034102.8, AC034102.7, LOC390332, ACKR5, ZBTB39, MIR616, DCTN2, DTX3, B4GALNT1, TSPAN31, AC025165.5, AC080011.1, RPS3P6, ENSG00000255780, MIR548C, MIR548Z, RNU6ATAC42P, WIF1, LINC02408, AC020656.2, AC083809.1, GLIPR1, AC078820.1,
ENSG00000257199, MIR618, LIN7A, MIR4699, SLC6A15, RASSF9, ENSG00000258290, LINC02404, PLEKHG7, PLXNC1, ENSG00000289437, ENSG00000289510, ENSG00000287454, RNU4-41P, AC063948.1, WASHC3, AC126177.3, ISCU, TRPV4, RN7SL387P, PPP1CC, ENSG00000279925, ENSG00000257767, RPH3A, OAS1,
OAS3, OAS2, DTX1, AC078880.4, HRK, FBXW8, FBXO21, SRRM4, MSI1, OASL, HPD, HCAR2, AC145423.2, AC073593.2, TOMM6P1, ENSG00000280117, AC122688.5, TMEM132B, LOC100420119, TMEM132D, RIMBP2, ENSG00000279993, ENSG00000226356, NOC4L, DDX51,
ANHX, EIF3FP2, LOC107984132, LOC124903134, LOC105370122, WASF3, ENSG00000230256, LINC00543, LINC00385, AL353648.1, ENSG00000237879, ENSG00000236094, ENSG00000277319, CCDC169, CCDC169-SOHLH2, ENSG00000236354, ENSG00000225350, ENSG00000230710, NUFIP1, GPALPP1, LINC00562, KCNRG, CKAP2, CKAP2-DT, ENSG00000284809,
KCTD12, LOC100129307, RBM26, RBM26-AS1, AL354811.1, NALCN, MIR2681, AL138701.2, LINC00460, ENSG00000272274, IRS2, TFDP1, TMEM255B, LOC100422528, SSBP3P5, KLHL33, RNASE13, SMARCE1P3, SALL2, TRAV28, TRD-AS1, TRDD1, TRDD2, TRAJ22, ABHD4,
AC243965.2, AL132855.1, AP1G2, PSME1, NYNRIN, ENSG00000287481, STXBP6, LINC01551, ENSG00000258038, RPS6P24, ENSG00000258474, AL161851.2, RPLP0P3, RNU6-1277P, CLEC14A, ENSG00000258934, FANCM, ENSG00000258694, PTGDR, ENSG00000258503, DACT1, SNAPC1, AL390816.1, KCNH5, ENSG00000288779,
RAB15, ENSG00000259078, ENSG00000258623, ENSG00000258689, AC004817.3, SIPA1L1-AS1, DPF3, ENSG00000259109, NDUFB8P1, PGF, ISM2, SNW1, SLIRP-OT1, ENSG00000284959, AL162171.1, LINC00642, LINC02317, TTC7B-AS2, GPR68, ENSG00000279286, GSC, ENSG00000285205, ENSG00000258793, ENSG00000235785, SNORD114-10,
SNORD114-11, MIR655, LINC02314, AL049840.5, AL583722.4, AL583722.2, IGHG3, IGHJ2, IGHJ2P, IGHJ3, IGHJ1P, IGHV3-22, IGHV3-73, GABRB3, AC104002.2, AC127522.1, CHRNA7, GOLGA8A, GOLGA8B, RASGRP1, AC013356.4, OIP5, NUSAP1, SPTBN5, AC039056.1,
ZNF106, UBR1, RNU6-554P, HYPK, AC051619.7, GATM, AC025580.3, COXFA4L3, ENSG00000179362, FBN1, FBN1-DT, RNA5SP395, CYP19A1, ENSG00000259678, PIGB, PIGBOS1, RFX7, LIPC-AS1, ENSG00000286897, ICE2, RORA-AS1, MIR190A, RBPMS2, PIF1, CILP,
IGDCC4, CALML4, LOC105370873, MIR629, ISLR2, ARID3B, SCAMP2, NEIL1, ENSG00000275645, AC105137.2, SNUPN, ENSG00000260235, ENSG00000278991, ENSG00000279235, RASGRF1-AS1, ANKRD34C, ANKRD34C-AS1, AC023302.2, ENSG00000259461, IL16, ENSG00000278603, CPEB1-AS1, ENSG00000176700, NMB, ALPK3,
MIR5009, U7, AC021422.1, LINC01585, RN7SL363P, ENSG00000258665, AC107976.1, LETR1, LINC02253, AC118658.1, AC015660.3, ENSG00000259430, ENSG00000259236, WASH4P, MPG, HBQ1, AXIN1, PGAP6, CCDC78, UNKL-AS1, RPL3L, PKD1, MIR3180-5, MIR3677, MIR6767,
TEDC2, ENSG00000260874, ENSG00000260565, PRSS41, PKMYT1, ZSCAN10, ENSG00000228146, MEFV, AC012676.3, C16orf89, USP7-AS1, GRIN2A, SNN, MIR193B, ENSG00000273804, LOC124903658, GP2, THUMPD1, OTOAP1, ENSG00000279756, NSMCE1, IL21R, NUPR1, ENSG00000285020, AC145285.3,
AC009093.6, PRRT2, ENSG00000281348, SEZ6L2, DOC2A, ENSG00000261680, PRSS8, ENSG00000261614, LOC105371200, TP53TG3GP, ENSG00000260812, ENSG00000287163, ENSG00000260341, AC018558.2, RNA5SP406, RNA5SP407, ENSG00000261782, SHCBP1, ENSG00000260281, AC007610.5, TENT4B, NKD1, SALL1, LOC105371256, ENSG00000261047,
AC109462.1, GNAO1, GNAO1-DT, MT1E, MT1F, NLRC5, ENSG00000288753, TK2, AC010542.4, NAE1, CARMIL2, HAS3, VPS4A, ENSG00000260537, DHODH, ENSG00000279757, ENSG00000260797, VN2R10P, ENSG00000260932, IRF8, LOC105371401, ZFPM1-AS1, PIEZO1-AS1, PABPN1L, ENSG00000205018,
CBFA2T3, SLC22A31, CPNE7, ENSG00000198211, AC133919.1, LIAT1, LOC105371430, RTN4RL1-AS1, HIC1, SRR, CCDC92B, SMTNL2, ALOX15, PSMB6, WSCD1, RNU6-1264P, AIPL1, DVL2, TMEM95, AC026954.3, SNORA48, ENSG00000279174, RPL26, ENSG00000263809, ENSG00000288750,
AC002091.1, STX8, MAP2K4, RPL21P122, LINC02093, MIR548H3, TEKT3, TVP23C, TVP23C-CDRT4, COPS3, MIR6777, ENSG00000279428, AC087164.1, FOXO3B, ZNF286B, ENSG00000289213, ENSG00000279825, AC007952.6, DHRS7B, ENSG00000266673, AC015917.2, CRYBA1, GIT1, NSRP1, AC104984.2,
hsa-mir-423, MIR423, MIR3184, CPD, TEFM, ENSG00000264148, ENSG00000266865, LOC107984974, UTP6, ENSG00000264300, CDK5R1, SLFN12L, GAS2L2, AC015849.4, TADA2A, RNA5SP440, PPP1R1B, TCAP, CCR7, KRTAP2-1, KRTAP2-3, KRTAP29-1, HAP1, NT5C3B, GHDC,
STAT5A, RAMP2, RAMP2-AS1, NAGS, HROB, AC003102.1, SPATA32, PLEKHM1, MAPT-IT1, WNT9B, ENSG00000291209, ITGB3, ENSG00000259753, SKAP1, ENSG00000241788, ENSG00000270781, RNU6-826P, AC091180.5, NGFR, AC002401.3, COL1A1, TMEM92, MRPL27, EME1, LOC101927557,
ENSG00000280028, RNF43, RNU6-518P, ENSG00000278863, CA4, SCARNA20, H3P42, CHCT1, TBX4, AC005901.1, ENSG00000239809, MARCHF10-AS1, MARCHF10, ENSG00000271749, AC005828.5, TCAM1P, AC037487.2, RNU6-928P, CACNG4, ENSG00000289877, AC007448.5, ENSG00000288605, AC097641.2, CDR2L, ENSG00000270993,
AC015802.5, LOC105371899, ENSG00000280122, AC068594.1, ENSG00000283914, ENSG00000279886, ENSG00000267676, ENSG00000262772, LOC124904072, GAA, AC087741.1, SGSH, LOC124904076, CHMP6, LMTK1, PVALEF, PPP1R27, MAFG-AS1, HEXD, OGFOD3, FN3KRP, ENSG00000279143, ENSG00000262898, LINC01925, ENSG00000235422,
AP005203.1, ZBTB14, RN7SL50P, RAB12, AC006238.1, AP006219.3, CHMP1B, ANKRD62, PPIAP56, AP005131.2, MC5R, RNU6-316P, GREB1L-DT, UBE2CP2, SLC35D4, RPL23AP77, ZNF521, B4GALT6, GAREM1, ASXL3, ZNF396, MIR924HG, AC100778.1, AC100778.4, LIPG,
RNU6-742P, RNU6-219P, VPS4B, CCDC102B, ENSG00000279221, LINC01541, AC009704.3, AC021506.1, ZNF516-AS1, ZNF516, ZNF516-DT, ENSG00000267409, ADNP2, ENSG00000282339, AC016588.1, HCN2, AC004156.1, KISS1R, ARID3A, WDR18, GRIN3B, RPS15P9, ENSG00000279488, KLF16, BTBD2,
SF3A2, AC092068.1, MIR7850, SLC39A3, ENSG00000267001, THOP1, ZNF556, GNA15-DT, CACTIN, PIP5K1C, AC011498.6, PLIN5, TIPE1, PTPRS, ENSG00000233270, AC011471.2, PSPN, XAB2, PET100, ENSG00000268400, CLEC4M, CTXN1, ENSG00000269139, FBN3, HNRNPM,
ENSG00000279827, ZNF558, MBD3L1, AC008734.2, ZNF317, ENSG00000260112, ZNF121, ZNF562, EIF3G, RNU7-140P, SPC24, DOCK6, PLPPR2, ACP5, ZNF763, ENSG00000286098, ZNF709, ENSG00000269755, RTBDN, GCDH, ENSG00000279044, TMEM221, SSBP4, KXD1, ENSG00000280282,
LOC105372316, ZNF493, ZNF100, ENSG00000269837, ENSG00000269107, ENSG00000283201, AC092329.4, AC020905.1, C19orf12, ENSG00000289030, TSHZ3, ENSG00000267662, DPY19L3-DT, TDRD12, AC008736.2, RHPN2, ENSG00000267725, PEPD, ENSG00000271109, AC020907.4, TYROBP, ZNF585A, AC093227.1, KCNK6, AC005625.1,
PSMD8, AC011455.1, FBXO27, ACP7, ZFP36, RAB4B, ENSG00000171570, B3GNT8, DMAC2, DMRTC2, LYPD4, CD177, ETHE1, PLAUR, ZNF112, ENSG00000267188, ZNF229, MIR330, MIR642A, MIR642B, PRKD2, STRN4, FKRP, AC010519.1, PLA2G4C-AS1,
CARD8-AS1, CA11, ENSG00000269706, TEAD2, COX6CP7, ENSG00000287001, AC011483.1, FPR3, ZNF350, ZNF841, ENSG00000243680, AC011468.3, ZNF701, ZNF468, ZNF888, ENSG00000269646, ENSG00000291131, ZNF677, ZNF845, MIR518D, ENSG00000276206, TNNT1, ENSG00000267110, MIR6805, SHISA7,
ENSG00000279794, ZNF471, ZNF470-DT, ENSG00000268067, ZNF132, UBE2M, LINC01115, AC093904.1, SNORA80B, NOL10, RN7SL832P, ENSG00000239899, AC012456.1, RN7SL104P, ENSG00000224604, VSNL1, KLHL29, ENSG00000279526, KCNK3, GCKR, ZNF512, ENSG00000259080, FOSL2-AS1, ENSG00000227938, SLC30A6,
SLC30A6-DT, TTC27, MRPL50P1, RPL7P12, PKDCC, SLC3A1, RHOQ, ATP6V1E2, AC073283.1, NRXN1, ENSG00000237887, ENSG00000228590, ENSG00000212978, DEMA1, COMMD1, MIR4434, RN7SL635P, ENSG00000226819, LINC01812, ENSG00000235968, C1D, ENSG00000229462, RPL23AP92, ATP6V1B1-AS1, NOTO,
AC005041.4, LOXL3, SEMA4F, TACR1, AC073091.4, DNAH6, MIR4435-1, MAL, ENSG00000233850, ENSG00000233275, ADRA2B, RN7SL313P, ANKRD36B, COX5B, AC018690.1, MAP4K4, ENSG00000289167, IL1R2, IL1R1, IL36R, AC108058.1, NCK2, ST6GAL2, RN7SL297P, PSD4,
LOC124907878, ENSG00000226856, AC012363.2, AC073257.1, RNU4-48P, ENSG00000227632, ENSG00000223349, ENSG00000290700, AMER3, LOC124907890, ENSG00000225448, AC068492.1, AHCYP4, QTMAN-AS1, ZEB2-AS1, LOC124900532, LINC02612, CACNB4, ENSG00000234272, GALNT13, UPP2-IT1, AC009961.1, LY75, LY75-CD302, ITGB6,
AC009487.1, LRP2, DLX1, AC016737.2, ENSG00000226363, AC074286.1, MIR1258, UBE2E3, ENSG00000236153, ENSG00000234663, PDE1A, AC009315.1, ENSG00000227227, STAT4-AS1, PGAP1, ENSG00000225979, PLCL1, C2orf69, LOC101927687, NOP58, ARPC1BP1, ENSG00000288732, AC068051.1, LINC00607, RNA5SP120,
MIR6809, TNS1-AS1, RNF25, STK36, RESP18, AC008281.1, KCNE4, IRS1, ENSG00000279964, ENSG00000277986, RNU6-107P, MSL3P1, AC122134.1, DRC11, ERFE, ILKAP, TWIST2, AC079612.2, GPC1, AC114730.2, LINC03100, ENSG00000291147, ENSG00000274269, SNPH, LOC100289473,
AL117335.1, ITPA, ENSG00000289494, DNAAF9, RPL21P2, AL121781.1, AL133396.2, LINC00687, AL050320.1, FLRT3, RNU6-115P, ENSG00000273998, BANF2, ENSG00000287430, LINC00237, ENSG00000279164, ENSG00000282870, LOC107985433, ENSG00000277112, ENSG00000290900, BCL2L1-AS1, TPX2, ENSG00000289492, AL133343.1, C20orf203,
ENSG00000231034, ENSG00000235214, RBM12, VSTM2L, TGM2, PPP1R16B, RN7SL615P, SGK2, IFT52, Z98752.4, GDAP1L1, HNF4A, R3HDML-AS1, MIR3646, ADA, RIMS4, ENSG00000283142, LOC101929863, SLC13A3, EYA2-AS1, RPL35AP, ENSG00000215448, ENSG00000276923, AL137078.2, SNORD12,
AL133230.1, RPL36P1, RN7SL170P, BMP7, SPO11, AL139349.1, GNAS-AS1, CTSZ, AL035250.2, TAF4, LOC105372705, LINC00659, LOC102724023, ENSG00000275592, TPTE, ENSG00000214976, NCAM2, ENSG00000227054, GRIK1, LOC101928107, ENSG00000231300, CBR1, ENSG00000289001, CLDN14, ENSG00000223741,
LOC101928398, ENSG00000289445, ENSG00000235888, TMPRSS3, AP001628.2, AP001062.1, AL844908.2, ENSG00000205424, AJ239328.1, AP001476.1, AP001469.2, FRG1FP, CU104787.1, ADA2, AC007666.2, MIR3198-1, DGCR2, GSC2, SNORA77B, LINC02891, PRODHLP, DGCR6L, AC007663.3, CCDC74BP1, ENSG00000235062,
ENSG00000284630, IGLVI-68, IGLV3-6, LOC124905170, ZDHHC8BP, GGT5, ENSG00000215464, GUCD1, LRRC75B, CRYBB2, AL008721.2, LINC01638, LIF, LIF-AS2, SEC14L2, TCN2, ENSG00000285404, RFPL2, RTCB, LINC01399, NDUFA9P1, NCF4-AS1, TMEM184B, ENSG00000291015, DESI1,
XRCC6, CCDC134, ENSG00000184068, LOC101927344, RRP7A, ENSG00000226989, PNPLA3, ENSG00000224856, PARVB, PRR5, PRR5-ARHGAP8, TRABD-AS1, ENSG00000288871, DENND6B, PPP6R2, NCAPH2, U62317.2, CPT1B, CNTN4, LRRN1, AC026202.2, MTMR14, CAMK1, ENSG00000224771, SLC6A11,
CSTBP1, FGD5, AC090948.2, ENSG00000287069, ENSG00000223791, LOC101927995, ENSG00000223965, KRT18P15, ARPP21, TRANK1, APRG1, ITGA9-AS1, CTDSPL, ENSG00000230084, GASK1A, ZNF852, ZKSCAN7, LINC02009, CRIPTO, CSPG5, VPS26BP1, RPS27P30, COL7A1, NCKIPSD, ENSG00000285416,
USP19, SEMA3F, ENSG00000285685, STAB1, ERC2-IT1, RPS8P5, ABHD6, ACOX2, RNU2-10P, CADPS, ENSG00000240359, LOC124906380, ENSG00000270562, AC134508.2, ENSG00000163602, PDZRN3-AS1, CNTN3, ENSG00000176243, ENSG00000243635, AC079382.2, ENSG00000288557, ENSG00000242759, NECTIN3, AC092468.1, TEX55,
NDUFB4, HGD, ENSG00000288806, ROPN1, RNA5SP137, KLF15, PLXNA1, AC112482.2, MIR6825, PODXL2, ENSG00000285600, AC117480.1, COPG1, EFCAB12, PLXND1, LOC124906284, LINC02014, CPNE4, ENSG00000214301, TOPBP1, ENSG00000291042, LOC102724019, SLC35G2, CLDN18, PRR23C,
SPSB4, AC072028.1, AC131210.1, ENSG00000244493, ENSG00000242440, ENSG00000243347, AC093001.2, AC108751.4, KCNAB1, SHOX2, LXN, ENSG00000243044, SI, LINC02082, ACTRT3, AC078802.1, CLDN11, ENSG00000285218, AC026316.2, ENSG00000240704, LINC02068, RPL8P4, RNU4-91P, GNB4, ACTL6A,
CCDC39-AS1, CCDC39, ATP11B, ENSG00000240063, DCUN1D1, SNHG33, ABCC5-AS1, CHRD, IGF2BP2, RTP4, LINC02048, AC106706.1, FAM151AP1, LOC124909475, ENSG00000282206, ENSG00000289929, SLC51A, AC117490.2, RPL35A, CPLX1, IDUA, CTBP1-DT, MXD4, TNIP2, ADRA2C,
LYAR, ZBTB49, STX18-IT1, WFS1, PPP2R2C, ENSG00000284648, AC007370.1, ENSG00000250634, FAM184B, NCAPG, DCAF16, SEL1L3, TBC1D19, STIM2-AS1, RFC1, AC108471.3, ENSG00000271278, UCHL1, UCHL1-DT, ENSG00000249727, LINC02358, NMU, AC096588.1, ENSG00000286664, EPHA5,
EPHA5-AS1, UGT2B10, CXCL3, ENSG00000249942, COPS4, HSD17B11, LEF1, LEF1-AS1, OSTC, ENSG00000288913, FAM241A, RPF2P2, ENSG00000288921, NDST3, METTL14, METTL14-DT, QRFPR, TUBB4BP5, TRPC3-AS1, AFG2A, NUDT6, LINC02377, AC092435.1, LRAT, GUCY1A1,
GUCY1B1, CTSO, ENSG00000279703, AC017037.5, SMIM31, TLL1, DDX60L, ENSG00000289249, MIR4276, CENPU, ENSG00000286256, ENSG00000289197, LINC02436, FAM149A, ENSG00000213332, DUX4L8, SLC12A7, SLC6A19, AC091849.2, ENSG00000288549, AC112176.1, LOC124901165, ENSG00000279075, ENSG00000280449, LINC01513,
LINC02213, MARCHF11, GUSBP1, ENSG00000250332, PRDM9, ENSG00000250703, ENSG00000270495, LOC124900637, NIPBL, ENSG00000248461, EGFLAM, AC008875.3, ENSG00000241991, AC093523.1, LOC101928924, CARTPT, AC116337.4, SV2C, SNORA47, RPL5P16, VCAN, EDIL3, EDIL3-DT, AC114928.1, AC099554.1,
NR2F1, MCTP1, ENSG00000249515, SLCO6A1, ENSG00000251026, ENSG00000249947, LOC105379158, ENSG00000248799, ENSG00000248955, ENSG00000231585, ENSG00000281938, SOWAHA, ZCCHC10, ENSG00000287054, RN7SL541P, ENSG00000274934, CDC23, SNORA74D, ENSG00000249215, PCDHA13, AC244517.9, HDAC3, ENSG00000225869, HMHB1, YIPF5,
PPP2R2B, AC116312.1, MIR145, RPL7P1, ARSI, SMIM3, IRGM, ZNF300, GPX3, LOC105378231, GLRA1, AC008676.1, ENSG00000290601, ADRA1B, AC091820.2, RPL10P9, TLX3, ENSG00000275038, SH3PXD2B, THOC3, ENSG00000289731, AC139493.2, CDHR2, SNCB, AC113391.1,
ENSG00000170089, LOC728554, GMCL2, ENSG00000271681, COL23A1, ENSG00000213328, ENSG00000285865, AL357054.4, ENSG00000232999, TUBB2A, PXDC1, FAM217A, TEX56P, KU-MEL-3, PPP1R3G, ENSG00000288860, BMP6, LOC100422564, ENSG00000237685, ENSG00000233656, EDN1, ENSG00000232947, KIF13A, ID4, ENSG00000233848,
HDGFL1, CMAHP, SLC17A3, ENSG00000242387, TRIM38, HFE, H2AC9P, H2BC9, H3C8, LOC101928743, BTN2A2, H2AC16, H1-5, H3C12, ZKSCAN4, ENSG00000286819, Z98745.2, LINC01623, TRIM15, RPP21, MRPS18B, PPP1R10, ATAT1, NRM, TCF19,
CCHCR1, ATF6B, HLA-DQB1-AS1, TAP2, ENSG00000250264, HLA-DMB, HLA-DMA, ENSG00000248993, UQCC2, ATP6V1FP1, TCP11, ENSG00000224666, ENSG00000218986, RPL23P6, MRPS10, TRERF1, ATP6V0CP3, RPL7L1, PPP2R5D, PPP2R5D-DT, MYMX, NFKBIE, AARS2, ENSG00000261080, ENPP5,
RCAN2-DT, ADGRF1, AL356421.2, GLYATL3, ENSG00000289276, AL606923.2, ADGRB3, ENSG00000230910, LOC127898563, COL19A1, RNU6-411P, RIMS1, ENSG00000251360, KHDC1-AS1, ENSG00000243501, ENSG00000285401, LCAL1, SH3BGRL2, SNAP91, ENSG00000219604, TBX18-AS1, TBX18, GJB7, GABRR2, ENSG00000289081,
POPDC1, POPDC1-AS1, RNU6-117P, FIG4, AK9, Z99289.2, MARCKS, TSPYL4, SLC35F1, LOC102723341, CENPW, ENSG00000287731, LINC01010, PDE7B-AS1, ENSG00000229036, ULBP2, EZR, AL590302.1, ENSG00000287594, LOC102724511, LOC105378153, AC147651.3, PDGFA-DT, PRKAR1B-AS2, GPR146,
AC074389.3, LOC105375148, ETV1, LOC105375170, ENSG00000236318, MIR1183, TOMM7, ENSG00000286703, AC005082.1, AC005082.2, ENSG00000289109, HOXA7, RPS2P30, AC004593.2, MTURN, LOC105375216, NOD1, AC005154.3, AC018637.1, LOC100421336, MARK2P13, SFRP4, TRGC1, HECW1-IT1, NACAD,
AC073325.1, ENSG00000290107, AC004869.2, LOC105375268, ENSG00000279578, ZPBP, ENSG00000287521, DDC, ENSG00000213673, ZNF713, ENSG00000249773, ENSG00000232727, ZNF273, ENSG00000282381, ENSG00000230295, CT66, ENSG00000289042, GTF2IP4, SPDYE10, STX1A, METTL27, ELN, ENSG00000277072, ENSG00000289346, ENSG00000290833,
ZP3, ENSG00000230244, SEMA3A, GRM3, ABCB4, FAM237B, LRRD1, GNGT1, GNG11, BHLHA15, AC093799.1, TMEM225B, ZSCAN21, AC073842.2, MIR4658, TFR2, ACHE, POLR2J, SLC26A5-AS1, ENSG00000244490, ENSG00000250474, ENSG00000277583, AC004946.1, TMEM229A, AC006148.1,
GRM8, GCC1, KLF14, EEF1B2P6, AKR1B15, MTPN, LOC124900243, KDM7A-DT, DENND2A, ENSG00000285904, PRSS1, OR2R1P, DUTP3, ENSG00000244560, ZNF777, SSPOP, ZNF775-AS1, ENSG00000289052, GBX1, DPP6, ENSG00000214106, LOC389602, AC004863.1, VIPR2, LOC401442,
DLGAP2-AS1, CLN8-AS1, ARHGEF10, ENSG00000291048, LOC105379230, TNKS, FAM86B1, AC145124.1, FGF20, VPS37A, CNOT7, C8orf58, TNFRSF10D, CHMP7, R3HCC1, LOXL2-AS1, LOXL2, ENTPD4, ENSG00000253390, SLC25A37, AC084262.1, AC124067.2, ENSG00000253181, BRF2, AC087623.3,
AC069120.1, TACC1, MIR4469, ENSG00000253884, ENSG00000255166, RNU6-665P, CLXN, SNTG1, PXDNL, ALKAL1, SOX17, ENSG00000274310, TOX-DT, XRCC6P4, TTPA, VXN, ENSG00000287230, TRAM1, LACTB2-AS1, MSC-AS1, TERF1, ENSG00000253273, MIR2052, CRISPLD1, MIR5708,
RALYL, CPNE3, IARS2P1, ENSG00000253799, FLJ46284, RPS4XP10, MIR3150BHG, MIR3150A, MIR3150B, POLR2K, ENSG00000285982, PKHD1L1, AARD, ENSG00000243402, KCNQ3, RPL21P78, ENSG00000280303, MROH5, LOC124902031, ENSG00000254183, GML, AC083841.3, ENSG00000254812, CATSPERQ, TMEM276-ZFTRAF1,
AF186192.3, KANK1-AS1, IGHEP2, GLDC, PTPRD-AS1, LURAP1L-AS1, ENSG00000214121, ZDHHC21, BNC2-AS1, RN7SKP258, HAUS6, AL449423.1, ELAVL2, EQTN, TOPORS, ENSG00000288684, ENSG00000225123, ENSG00000279336, NUDT2, SPMIP6, AL589645.1, SPAG8, OR13E1P, RNF38, MELK,
POLR1E, ENSG00000255872, IGFBPL1, ENSG00000237846, ENSG00000284116, MIR4477A, LOC124906869, PIP5K1B, AL162412.1, CEMIP2, C9orf40, ENSG00000203321, GNA14-AS1, AL353752.2, DIRAS2, LOC105379829, ROR2, WNK2, MIRLET7D, ENSG00000224764, MIR6081, AL354861.3, HABP4, ENSG00000159712, ENSG00000235494
